Organism: Homo sapiens
Source: ChEA3, Enrichr query co-occurrence library
Content: the 300 genes that most often appear with the factor in gene lists submitted for enrichment analysis

Co-occurring genes (297):
MATN4, TINAGL1, NCOA3, LRIG1, DDR2, CXCL10, PTP4A3, PLPPR3, DLEC1, SLC6A2, PXDN, NPPC, CACNA1A, LPAR1, S100G, CHD6, FOS, CELSR1, BHLHE40, HOXC4, AURKB, FANCA, HOOK2, VSIG2, PRDM16,
TNXB, WT1, LOXL2, FBF1, LGALS12, CLIC3, LHFPL3, FZD9, HEY1, ESR1, FGFR4, COL5A1, MECOM, MLF2, C1QTNF1, FMO4, MRTFA, CCN2, CDKN1A, MSX2, EGR1, P2RY6, ATF3, CPNE1, CHEK2,
OSER1, TRPM2, IER3, HHAT, GDF15, HLX, HIC1, TGFBI, RAP1GAP, IGFBP3, FBN2, PTPRN2, COL9A3, NR4A2, SP5, MELTF, HOXA5, LOXL1, SOCS3, PSMA7, SHANK2, GATA4, GTPBP4, GNMT, FOSB,
KCNH4, RUNX1T1, RARA, HOOK1, ONECUT1, EGR2, ITM2C, LTBP2, KIF26B, LCN2, PDGFRA, AQP8, CRISPLD2, NRG1, CLU, COLEC11, SULF2, JUN, SFRP1, EDN1, PTGS2, KRT8, HMCN1, KLF4, REXO2,
DYSF, ABCA3, THBS1, MAFB, ANK1, DLK1, GATA6, EFNA2, SLC12A7, SDK1, COL2A1, PAX6, SGK3, ETS1, SGK1, COL1A1, PPP1R1B, MMP9, PRKCSH, MGP, TGM2, COL9A2, CXXC1, FGFR1, NR5A2,
MAPT, RUNX1, NFATC2, ACTA1, PRDM1, VEGFA, RGS16, COL4A2, CDH23, IGFBP5, LRP2, CPA4, PCDHGA5, TLE2, EGFR, COL11A2, RORC, NCOR2, CCN1, DPP6, FADS1, GNA14, NR3C1, PRELP, LHX6,
PRNP, CA4, SOAT2, NPAS2, EPHX1, NR1D1, KRT19, EPAS1, WNT7B, EPHA2, TNS1, NR5A1, SDC4, SFRP2, HMGCS2, SOX9, COL14A1, ADRA2A, RASD1, LGR6, NEURL3, ASPNAT, THBS4, NRXN2, LEF1,
ATOH8, NFIX, DPEP1, C3, HCK, BMP7, CCND1, MMP25, FZD2, TGFB3, IGFBP4, COL27A1, COL18A1, DDIT4, SLURP1, HECA, CEBPB, MOCOS, COL1A2, MYH7B, AXIN2, PLXDC1, CD7, BMPR1B, ID3,
CFTR, KCNQ1, BARX1, COLEC12, TNFRSF11A, CADM1, SMIM29, ID1, BCAN, ST8SIA2, SLIT1, SDC1, GADD45B, HSPB1, MXD1, LTBP4, NUPR1, HOOK3, COL12A1, ADAMTS2, FASN, CHGA, NR4A1, CD44, G0S2,
SPRY1, DLX3, PRPH, CYP1B1, CP, SORCS2, FGFR3, JAKMIP1, DHX8, KHSRP, SIM2, LRG1, NGFR, SLPI, SMAD6, IRF4, NRN1, CXCR4, CACHD1, ERLN, SRCIN1, BCL11B, FOXA1, PGF, MYC,
SERPINE1, SLC1A2, LRP4, SNAI1, CASZ1, CDKN2B, CYP26B1, CXCL12, CCND2, PKN1, PCDHB16, DPYSL2, STC2, VCAN, CCN4, KRT18, ADAMTS1, GLI2, WFDC2, CADPS2, MEST, APOE, ANPEP, ASCL2, ZBTB16,
COL6A2, WIF1, TBX4, ZFP36L1, NR2F1, EGR3, OSMR, PLEC, VDR, PNLIPRP1, WNT10A, LHX3, PAMR1, BDNF, ADAMTS17, CRIP2, FOSL1, PREX1, THBD, SLC12A5, COL15A1, CD36

Transcription factor: RBPJL (recombination signal binding protein for immunoglobulin kappa J region like)
